Organism: Drosophila melanogaster
Source: Alliance of Genome Resources disease annotations
Evidence codes: IEA electronic annotation

Associated genes (4):
- CG31832 (uncharacterized protein): implicated via orthology, IEA based on Fgg (Mmu)
- CG6788 (uncharacterized protein): implicated via orthology, IEA based on FGB (Hsa), FGG (Hsa), Fgg (Mmu)
- CG8642 (uncharacterized protein): implicated via orthology, IEA based on Fgg (Mmu)
- CG9593 (uncharacterized protein): implicated via orthology, IEA based on FGB (Hsa)

Disease: congenital afibrinogenemia
A blood coagulation disease that is characterized by an impaired blood clotting resulting from a lack deficiency of a the fibrinogen protein (coagulation factor I).
Identifier: DOID:2236
Synonyms: afibrinogenemia; AFIBRINOGENEMIA, CONGENITAL; afibrinogenemias; Congenital Afibrinogenaemia; Congenital Afibrinogenaemias; Congenital Afibrinogenemias
Parent terms: is a autosomal recessive disease; is a physical disorder; is a hemorrhagic disease; is a Inherited Blood Coagulation Disease; is a Coagulation Protein Disorders
